# gastrointestinal stromal tumor

Organism: Homo sapiens
Source: GenCC gene-disease validity submissions

Genes (5):
- KIT (KIT proto-oncogene, receptor tyrosine kinase): strong (autosomal dominant, Ambry Genetics); definitive (autosomal dominant, ClinGen) PMID:9697690 PMID:11073817; strong (autosomal dominant, Genomics England PanelApp); strong (autosomal dominant, Labcorp Genetics (formerly Invitae)) PMID:9438854 PMID:17193819; 2 more
- PDGFRA (platelet derived growth factor receptor alpha): definitive (autosomal dominant, ClinGen) PMID:12522257 PMID:14699510; strong (autosomal dominant, Labcorp Genetics (formerly Invitae)) PMID:14699510 PMID:17087943; supportive (autosomal dominant, Orphanet) PMID:33737510
- SDHA (succinate dehydrogenase complex flavoprotein subunit A): supportive (autosomal dominant, Orphanet) PMID:21505157 PMID:21997697
- SDHB (succinate dehydrogenase complex iron sulfur subunit B): strong (autosomal dominant, Genomics England PanelApp); strong (autosomal dominant, Labcorp Genetics (formerly Invitae)) PMID:17667967 PMID:17804857; definitive (autosomal dominant, G2P) PMID:9438854 PMID:9697690
- SDHC (succinate dehydrogenase complex subunit C): strong (autosomal dominant, Genomics England PanelApp); strong (autosomal dominant, Labcorp Genetics (formerly Invitae)) PMID:17667967 PMID:17804857

Identifier: MONDO:0011719
